Organism: Homo sapiens
Source: Harmonizome dataset Pathway Commons Protein-Protein Interactions
Set type: interacting protein
Association: protein-protein associations from low-throughput or high-throughput protein-protein interaction data
Measurement: association by data aggregation

Genes (1011):
UBN1 GEMIN4 MYH9 EXOC4 CDC23 RPLP1 PDHA1 KANSL1 TPX2 GOLGA2 EPHA7 RRBP1 RPS24 AHNAK PRKCSH IPO9 PSMB1 ILF2 ZNF638 RPL37A SGK1 RPS11 LSM14A FLG2 CSE1L
ETV6 CALR GATAD2A SURF4 CHMP2A SENP3 SNRNP200 UBL4A ABCF1 RPS13 PARVB RFC3 CDK5 RPS3 NUP107 HNRNPH1 ADNP RAD50 TMED9 ARCN1 RPL18 YEATS4 TNIK PRKCA RPL10
DSP RPLP0 PRKAG1 RBBP4 TUBGCP3 GPS2 CSNK1G2 SMARCC2 RNF32-DT SYK AZI2 UIMC1 HUWE1 NCOR1 KIF21A HSPA5 ARAF KRT13 HNRNPA1 RPS18 LMNA VPS4B RPS9 AURKA TUBG1
PSMB4 HSD17B4 CSNK2B ACTN4 CCT7 PCNT NCAPH SLIRP MED16 DLAT NSUN2 SMARCB1 XRCC6 ITGB4 RACGAP1 MAP4K2 EIF3C EEF1G TFG QARS ATP2A2 CNOT12 PARVA SCRIB GPRC5A
FHOD1 SF3B2 SNRNP40 RPS6KB2 BABAM1 CSK MET PKN2 RPL18A TUBA1B MED12L PTBP2 BMPR1A PRDX1 RPL24 CAD SRP54 TTN SCYL2 MAPK1 COPG2 CHD8 MAPK6 SRP14 CNOT3
ANXA7 ARFGEF2 SMC4 BZW1 BMP2K EHD1 FAF1 DIS3 RPL27A EIF3G TRIP13 CWC15 MYBBP1A AP2M1 DEPDC7 HSPA12A NELFB PRKCQ GSN KPNA2 PRDX5 SRRM1 SNRNP70 PPFIA1 KIF4A
FANCD2 MAP3K4 RAVER1 S100A9 PSMA7 GSK3A DYNC1I2 XRN2 SRPK1 ACTR2 HDLBP USP10 PRKDC MAPK14 UPF2 MIMS1 RPL35A CLPX BTK ABRAXAS1 CKAP4 CARD10 TUBB4B SNRPD1 PPL
EHMT1 KRT14 CSNK1G3 PPM1D ENO1 DDX6 PUF60 MATR3 ORC2 LRRC40 RPS25 EGFR HIRA ATP5F1B BUB1B RUVBL1 KRT9 DDX5 PSMC4 THAP1 IPO5 PSMD2 MARS1 ACTR1A INSR
GYS1 IGF2BP3 PKN3 TRRAP ANXA11 ACTL6A SMARCE1 UPF1 ERAL1 ASAH1 XPO5 HNRNPDL UCHL5 DDX21 AP2A1 MSH2 KRT78 LRWD1 SRRM2 NUAK1 DRG1 SNW1 CPSF3 FGFR1 AFG2A
PCBP2 EZR EPHB4 TNPO1 MAPK9 NFKB2 MYL6 PNN KRT77 CSNK2A1 DDX39B CCNT1 KRT73 RPL11 PRPF8 ABCD3 ZC3HC1 KRT19 CCT4 EPB41L3 RNF17 NBN PDIA4 MAP2K7 DST
VPS4A BRD3 SF3A1 BCAS2 SQSTM1 SF3B1 SNRPE CAMK2A STAB1 FES AURKB RPL17 SRSF7 TAF15 NUP93 RBM17 ECT2 TAOK3 PDE4A HNRNPA3 NACC1 SREK1 EIF3F HSPA4 RPS6KA1
PABPC4 SERPINB12 RACK1 MLLT1 BRD7 ATP5F1A DHX15 HSPA9 RBBP5 PPP2R1A PKM USO1 NQO2 PRPF6 SIK2 U2SURP CPSF2 EIF3L PFKM CCT6A PSMD11 NUCLEOLIN G3BP1 EIF3H LENG9
GTF3C2 SYNCRIP TNFAIP2 STK16 KIF11 SMC1A GEMIN5 CHD1L RPS6KA3 BRCC3 KIF2C ANXA2 BRD4 YBX1 COQ8A TANC2 CDK2 INTS8 CLINT1 PCBP1 EPPK1 PSMA4 KIT RPL10A PSMC1
NTRK1 IARS1 PTBP3 BRD2 KRT2 LMNB1 NOP2 DCTN2 CCNB1 ANAPC1 CDC20 RFX5 MVP ATAD1 RPS6KA6 TPR DCTPP1 HSPH1 SMARCAD1 TNK2 EEF2 SMARCD1 DDX20 PSTPIP2 TWF1
KRT1 COPE CDK1 CLTC FLNA SACK1A SERBP1 EPS8L2 RFX1 ELAVL1 MNAT1 MAD1L1 TGM3 FYN GTF2I TLN2 PTK2 DOK1 GNAS VIM EPHA2 SYMPK MICU1 NUDC AGRN
CNOT1 YBEY GMPS SLC25A11 TIAL1 RBM7 PDHB MED4 MTREX UBA52 SEC24C PDLIM7 HSPB1 VPS33A GFPT1 DCD NIP7 GNL3 FEN1 RPL7A SFPQ JUP HDAC2 CUL1 MAGEE2
ELF2 DNM2 FUS COPA KRT5 EIF2D DOK2 KLB LGALS3BP CNOT10 GPT2 ZBTB7C EIF4A3 SMC3 CLK1 CAPZA1 NRG1 EPHB3 EFTUD2 SRP68 SMARCC1 PRKAA2 LAMB2 SUB1 NDC80
CSNK1A1 GTPBP1 MAP1B GRAMD1A U2AF1 COPS5 EPHA5 JAK1 CAPRIN1 SIK3 PSMD1 ANP32A SNRPB2 SSB EIF4A2 SMN2 TESK2 FASN STK11 HNRNPK AP1B1 PRKD2 ATF2 TAF5L SNRPA1
EIF2S3 RPS27 KRT10 EIF5B GOLGB1 RALY INTS1 MRPL53 CSNK2A2 DDX17 TBL1XR1 LIMS1 HSP90AB1 DOCK5 MSH6 EDC4 YWHAZ ORC3 PBDC1 DNAJC10 CKAP5 PTPN18 WDR33 RPS10 TUBA1C
SPTAN1 AIMP2 DARS1 JAK2 PSMD13 CDC27 MED12 POLD1 TNFRSF14 SLC25A13 FGR H4C6 RPSA DYNC1H1 EXOSC10 RANGAP1 ABRAXAS2 RPS21 PSMA6 EIF4G2 RAD18 HNRNPAB DDX39A PRCC NIBAN2
UBE2N MPP2 ERCC6L TCP1 HRNR TLN1 CALCOCO2 RPL27 ROCK2 STK3 PRPF3 RPL14 HNRNPC RARS1 BAZ1A SNRPD3 RXRB STK33 FERMT1 PRKAB2 PIP4K2C GNB3 NCK2 ENAH KRT8
CCT3 VPS33B DDX19B AIMP1 CTNNA1 KARS1 PHKG2 MTA2 TRAP1 HIP1R ADAM28 TUBGCP4 MAP3K11 TMX1 COPB1 NF1 FLII INTS6 LIMK1 RPL4 HSPA1B ATM RBBP7 DDX3X ANAPC2
NAT10 RBMX SNRPD2 UGGT2 KPNB1 GCN1 YWHAE BRAF SACK1H LYN UBC POLR1A RFC5 CSTF3 EEF1A1 AAK1 SHROOM3 PPP1R8 CTNND1 CHERP LIMK2 GAPDH DDX42 EEF1D TUBB3
RPS12 RPS16 HDAC6 IGF2BP1 GAK PPP1CA TSG101 STK10 CAMK2B EXOC7 COPG1 USP39 RPS5 PABPC1 ABL1 BABAM2 MARK4 FAM120A SF3A3 EXOC5 APOB ARFIP1 DDX41 HELLS RPS3A
ANLN PRKAG2 BTAF1 MTOR TRUB1 EIF4A1 BCLAF1 TMED10 SNRPA LRRC47 MARK3 CDK13 CAVIN1 MAP2K2 HTATSF1 MAP7 RTCB ATR ACVR1B S100A8 LMO7 WEE1 GRWD1 TNKS NSF
RPS19 HCK ITPK1 IGF1R ZNF326 RPL13 PSMC5 NAP1L1 BCL2L14 SFXN4 CSNK1E ECPAS ATAD3B DMAP1 TMOD3 YWHAG PSMC2 CSNK1G1 HIC2 EHD4 YES1 RPS7 RPL30 HSPA6 INTS3
KNL1 RPS20 GULP1 SMCHD1 EWSR1 ADK CAMK2G TMPO KRT6A DDB1 EIF2S1 H1-1 KTN1 RPS28 MLEC IQGAP1 KRT15 BUB3 YLPM1 SNX12 RPL7 PRMT1 ACVR2B HNRNPUL1 PRKAA1
RPS26 SNAPC4 SRP9 CDC16 SHMT2 RPL23A PIM1 ALB ADCK1 MTA3 NSUN5 EIF3A TRIM21 LYZ RPL15 EPHB1 SF3A2 RFC2 LARP1 STK4 TNK1 DDX47 DCK SSUH2 RPS6KA2
DIAPH1 KRT4 PSMA2 CDK7 HNRNPL CCT5 ANAPC7 ILF3 ARGLU1 FBXO22 RPL13A RPS29 DDX19A BRD8 YWHAQ KRT80 PRKAB1 PARP1 SF3B3 RPS4X RPS8 PLRG1 ARHGEF2 LIMA1 EIF2AK4
VCP HNRNPF GNAL PELO EIF3E NPM1 HNRNPA2B1 RAN WDR18 RFC4 MAP3K2 HMGB1 MAPK3 EEA1 UBE2M MRE11 SRC PLEC ANXA1 TBKBP1 SUGT1 SIN3A DDOST RANBP2 SRSF1
CDC73 CAMK1D FLNB EIF3I INPPL1 PIK3C2A ALDOA FRYL PRKACA EIF3J FER MDN1 SNX2 ARID1A HNRNPU EIF2AK1 BUB1 PKMYT1 U2AF2 SRSF4 RUVBL2 HNRNPD RPN1 RPL23 KRT17
CSNK1D HNRNPM DYNC1LI1 HSP90AA1 MAP4K5 RPL22 GAPVD1 SEC23A TP53BP1 RPS23 HSPD1 HAUS7 RPS15A PLK1 SPEN POLR1C ETF1 PKN1 MAPK8 NCAPD2 SETX PLK4 CDC5L SEH1L STK24
MAP2K4 CHLSN RPL31 SART1 COPB2 SCAF8 SMC2 TRMT1L CDK3 SPTBN1 NUP155 EIF4G1 NUDT21 EPHB2 RPS2 SUMO1 ALDH3A2 DYNLL1 PPIA DNAJC13 FANCI SEPTIN9 PSMD4 LARP4B SRP72
ACVR1 STAU1 HSP90B1 TAOK1 MAPK15 ACOX3 UBA5 ARG1 RPL5 TBK1 KRT6B HEBP1 STAT3 LRRC1 PFKP HACD3 LAS1L EIF2B4 PARK7 DOCK8 RCOR1 KRT18 DSG1 CDKN2AIP PUM1
NONO GTF3C5 GEMIN6 LARS1 ATP5F1C STAG2 SFI1 POLR3E CDK12 HLTF ABCF3 SLK PIGK ERCC1 EPRS1 RNF130 PSMD3 PRKCB SPEG CPSF7 CDC25B SPR EIF3D SUPT16H THRAP3
KDM1A SEC16A BLK NDUFA5 HBS1L BCAP31 NIPBL WRNIP1 PTBP1 RBM45 TMED2 DNAJA1 UMPS POLR3D ANAPC5 ULK3 KRT16 PDPK1 TIMM23 UBE2S MAP3K3 PTK2B THOC2 IDS HNRNPR
NEK9 PSMC3 RPL12 TYK2 PSMC6 TANK RPL6 GSK3B NUMA1 EIF3B C2CD5 ALPK3 CAMKK2 SMARCA5 CHEK1 RPS6 MARK1 COL8A1 AP2B1 CAPG SF3B4 RPL8 HDAC1 SMARCA4 RIPK2
MACF1 PHGDH TARDBP AFF4 AKAP8 EXOC2 NLK MBP ACOT8 UNC45A CLASP1 TUBB HIPK1 RPN2 HNRNPUL2 H1-5 UBXN1 ALYREF USP24 RPS6KA4 ELP1 ACOX1 MYO15B ZNF622 KHDRBS1
XPO1 TMEM94 PRKCD VPS51 PHB1 CDK9 DDR1 PSMD12 KRT7 UTRN PRP4K ACTB IKBKE DIDO1 TRIM28 AASDHPPT TUBGCP2 ARHGEF1 PAK4 NEK11 ARF4 RPS14 MARK2 SGPL1 DNM1L
PRPF19 ACACA DYNC1LI2 GANAB CAT PICALM TUBA4A RPL19 RBM39 RBM4 DHX9 NUF2 DLST IPO7 CCT2 CSNK1A1L RIF1 OXSR1 VPS36 CCT8 CCNH DSC1 DTYMK SHC1 TGFBR1
ABL2 CAMK2D STRAP RPL3 DYRK1A BID GSDME TEC PRKCG HSPA8 PRPF4

Gene list: MELK
maternal embryonic leucine zipper kinase.  (NCBI Entrez Gene Database, 9833)
Link: http://www.ncbi.nlm.nih.gov/gene/9833
